Gene list: positive regulation of protein kinase activity (GO:0045860)
Species: Saccharomyces cerevisiae
Database: YeastEnrichr library GO Biological Process 2018
Set type: genes annotated to a Gene Ontology biological process

Genes (27):
KOG1, SSK2, RPP2B, BCK1, ATG17, SKM1, CDC11, SPS1, PKH2, PKH1, SKG3, RPP1B, SSK22, STE20, CDC12, CDC15, MKK2, RPP1A, CAF120, DBF4, ATG13, MKK1, CLA4, PBS2, KIC1,
STE11, STE7
